Organism: Gallus gallus
Source: miRDB v6.0
Method: targets predicted by MirTarget, scored from 50 to 100; a score above 80 is most likely real

Predicted targets, score 80 to 90 (20):
ACTBL2 ASH1L ATP2A2 DACH1 DNM3 ELAVL4 FAM117B FRMD4B HOMER1 HPRT1 KBTBD3 PPM1B PTBP2 SERPINE2 SRGAP1 TSHZ1 TSHZ3 UCHL5 WDR26 YAF2

Predicted targets, score 90 to 100 (8):
AP3D1, CAMK1D, IPO7, KAT6B, MKX, SPPL3, TRIO, ZC3H12B

Transcript models since retired from RefSeq, score 80 or more (7):
XM_015278701, XM_015281965, XM_015284454, XM_015288302, XM_015288303, XM_015289593, XM_425553

microRNA: gga-miR-1613
